# cuticle development

Organism: Homo sapiens
Source: Gene Ontology annotations
Aspect: biological process
Evidence codes: IMP mutant phenotype; ISS sequence or structural similarity

The chemical reactions and pathways resulting in the formation of a cuticle, the outer layer of some animals and plants, which acts to prevent water loss.

Genes annotated directly (2):
- DUOX2 (dual oxidase 2): involved in, ISS
- DUOX1 (dual oxidase 1): involved in, IMP PMID:11514595

Identifier: GO:0042335
Synonyms: cuticle anabolism; cuticle biosynthesis; cuticle biosynthetic process; cuticle formation; cuticle synthesis
Parent terms: is a anatomical structure development; part of multicellular organism development
